Gene set: medial (main) part of Med
Species: Mus musculus (genes given as human orthologs)
Database: Harmonizome dataset Allen Brain Atlas Adult Mouse Brain Tissue Gene Expression Profiles
Set type: tissue
Association: gene-tissue associations by differential expression of gene across tissues
Measurement: gene expression by in situ hybridization

High expression (1055):
PTPN20, DYDC1, CRYBG2, ZNF326, S100A9, LCP2, RABEP1, EIF4E2, OR7A17, SHKBP1, PTPRA, SGMS2, IL7R, LY6G6C, TSSK2, SLF1, VWCE, ZNF142, MIX23, PLEKHG2, ETFB, TERF2, BPNT1, NDUFA3, CD9,
UBE2R2, POF1B, CLIC3, PLEKHS1, F5, LRRC26, SPATA4, ITPKB, FLT1, MAVS, CA12, PRAP1, PRKG2, SYCP2, FOXF1, KCNA3, GORASP2, NEXN, FAM167A, DOCK6, C1orf198, ARL2BP, SLC16A2, MSS51, ARHGEF39,
COMMD2, USP35, CHLSN, EMB, DDX52, HCN4, SFXN4, LRP8, LVRN, TSPAN31, VEGFD, FKBP2, MON1A, PRDX5, S100A4, CEP85, UACA, CRELD2, THRSP, SLC31A1, RCOR2, CCL11, CGNL1, MRPS6, TMEM61,
PTPN9, EFS, S100A1, MKRN3, ALDH2, LRRC3C, RDH5, TPT1, LEPR, PLTP, NTAQ1, CD63, CPXCR1, GAS6, AHCYL2, POMGNT1, PCDHGB2, GGH, SP1, DRC7, PILRB, TMED10, DNAJC1, TTC21A, FBXO7,
SLC5A3, SEPTIN9, FLNA, HIRA, PDZD11, NOTCH1, CKMT2, SLC16A9, SLC39A13, ZMYND10, FAM216A, CRYAB, HADHB, ODR4, HSPA2, CHM, PDIA4, CUL4B, ECH1, LHFPL3, ACE, SRP68, EXOC3L1, CDR2L, DACH1,
SUCNR1, TMEM69, EPN3, DIP2A, OR1L8, GPR65, PLA2R1, DPCD, MXRA8, ERVFRD-1, OPTN, TMEM184C, SIL1, SMO, RNF112, COL13A1, FAM229B, ENPP2, LGALS3BP, CD81, PTGDS, TMEM252, SYNGR2, PWWP3B, SLC39A12,
PIK3C2G, SMG8, UQCR10, CCDC174, COG7, STRA6, SLC16A1, TMTC2, SLC4A2, EPPK1, ZSCAN10, TNS1, COX6A1, CA5A, ARGLU1, DDX49, DBI, SLC4A5, CD68, PM20D1, FABP12, ZFP36L2, MED4, TYSND1, C1QTNF5,
FHAD1, SLC19A1, F13A1, TMEM52B, RARRES2, FADS1, THAP12, FOXR1, GLB1L3, KCTD18, DBX1, OLFM4, METTL15, C16orf78, ACAA2, MAPK1IP1L, ATOX1, TM2D2, NDFIP1, PC, TMEM72, ABO, SLC29A4, CA14, TBX3,
DNAJC3, TMEM139, PHOX2A, FAM117A, CD82, IGF2R, TMEM237, SLC24A5, CYP7A1, FASTKD2, CC2D1B, AK4, VGLL1, LRRC20, CAT, GPX4, NUAK2, MYO7A, TMEM106A, ZNF394, STK39, DHX37, FGFR2, TMEM106B, GPBAR1,
SS18L2, MICB, LMX1A, CD69, SLC6A19, RRP15, TMEM225, SORBS3, C20orf141, RAB5A, CDV3, FZD4, TMEM208, TMEM256, RGS5, CCR7, HIGD1B, FNDC5, POFUT2, DIPK1C, ERI2, PRXL2A, MIGA1, DIAPH1, USP50,
OSGIN2, SLC26A11, PTPRCAP, DOCK9, BHLHE23, LMNTD2, SPSB1, ITGAX, PAQR5, MKRN2OS, EPHX1, PDE12, ATG3, PCSK6, GID4, MRM1, STEAP2, PLEKHG3, PIERCE1, FASTKD3, ECRG4, KIF2B, SNX4, ACBD5, GLRX3,
TBXT, RBP1, CEP192, ZNF780A, CABP4, IL6ST, STXBP2, EFCC1, ACAD8, FBXL15, RFC2, CXCR6, RIGI, TECRL, SLC2A1, TCEAL7, ESRRG, KL, CD164, IGFBP2, BCL6, PBXIP1, ACADSB, LUM, CCDC116,
LIN52, UBL5, KCNIP4, DIO1, RPL13, LIPT2, BRI3, PLA2G7, CA2, PHGDH, NPR3, COL8A2, TIE1, NSRP1, CFAP54, ADGRA3, SMPDL3A, KRT73, PHLDB2, YIF1A, PTPN13, PRLR, TAF15, CFLAR, PRDM16,
UGT2A2, C5orf15, NUDT7, SERPINF1, NDE1, KLHL38, RNASET2, TTC33, IGSF6, IRGQ, SH3BGRL2, CDCP1, TMEM186, CCT8, KDM5D, TBC1D1, RBPJL, FURIN, TAF3, EZR, ELOVL7, OPA3, KCNN3, THBS1, EFNA2,
ITGB2, KAZALD1, CALU, AKTIP, FZD7, MESP2, HSP90B1, CDR2, CDH3, ATP11C, FNDC3B, PRKCSH, DHRS13, PRKAA2, ID3, PIDD1, CTSC, ITGB8, NPAT, ODF1, RHOQ, DPM2, CORO2B, SPATA18, DAB2,
PPM1N, KIF27, FUT9, TMPRSS12, RNASE11, SLC27A1, AGTRAP, PRELP, PKLR, EPAS1, MS4A8, MMP2, COL8A1, PATJ, SEMA3B, METTL3, PARD6A, TIMM8A, LOC100506944, TDRD9, MAMDC2, KRT16, CNN3, PATL1, DACT1,
DCUN1D1, PCNX1, CLIC6, CD55, PTRHD1, BSG, BCAR3, TMED3, IKBIP, LAMA5, SUN1, ARL3, EOGT, AIP, WDR35, AK3, KRT26, PHEX, APH1B, CLDN1, NID1, CLTRN, EN2, GRM4, PCOLCE,
SOSTDC1, LETM1, CAB39L, LTAP1, ZBTB49, RUSF1, DHX29, NFE2L1, ARK2N, HSPG2, DAP, SLC25A13, PAX7, NAALADL2, TAAR9, LPXN, UBE2L3, INPP4B, ING3, APEX2, KYAT3, WWTR1, ST18, PCDH9, FOLR1,
RUSC1, ASB14, SPINT2, PPP6R1, AUH, CHCHD10, SHISA5, IGSF23, TMEM171, EXOSC1, TAS2R39, COL9A3, MISO1, CLDN2, TAPBP, CYP4F2, ALDOC, FAM107B, CABCOCO1, SOX21, RAD9A, MFRP, MOCOS, MINDY2, PJVK,
RELA, LYRM4, SEC31B, VCAM1, PSMB9, MGAT5, NEDD1, HPGD, PSORS1C2, RPS10, HOATZ, MARK1, BDP1, PRPS2, TBC1D12, WNT6, SLC20A2, OGDHL, DRC2, CABP7, RMDN3, KCNJ10, SIX2, CTSV, MAPK4,
TSPAN12, OGDH, CYP2U1, ZBTB40, IFT81, ZBTB42, GSN, KNDC1, NPC2, UBE2Z, TTR, STRIP2, TIMM44, SNTA1, PPFIBP2, CNOT2, SLC45A3, SERPINH1, FAM81B, FAM163A, LRRC71, BICC1, KCNE2, EFCAB11, HFE,
MSX1, COA4, BRS3, RNH1, MAX, SAYSD1, PLAT, CBLN1, PTPRB, HES2, STEAP1, KMT2A, PRSS57, STARD9, SMAD7, PSPN, SNAPC3, SPARC, BOLA3, CENPN, TBC1D9, MRPS7, CORIN, WFIKKN2, DYNLRB2,
TMEM151B, SLC67A2, PLAAT1, MRPS10, WARS1, LHX9, IGFBP7, LMLN, ANKMY1, ACY3, PDZD7, KIF9, SERPINA11, DNM1, SOD3, TJP3, YOD1, TAX1BP3, HSPB8, MYH14, HMG20B, TSPAN15, MRPL34, CNTFR, CIMAP2,
ADGRF3, WASHC4, DNAH12, EGFLAM, COBLL1, CDH1, ZNF112, TTLL5, MOB1B, CCDC97, GIT2, MMUT, ARHGAP5, PUS7L, CPT1A, TUT4, CIMIP2B, CCDC169-SOHLH2, TGFBR3, AVPR2, PRDM11, TNFAIP8, BNIP5, RBPMS, LATS1,
SLC15A3, N4BP3, UAP1L1, STK36, MIDN, PANX2, SLC24A4, WLS, APPL2, ACAD11, MLLT6, CLN8, HIVEP1, SQLE, GRIK2, TRPV4, OR6S1, AGTR2, CCDC34, SLC6A20, SCARF2, TMEM108, RP2, FTMT, OTC,
CPAP, CFAP126, C1orf115, CLDN4, ADSS1, FANCM, CBLN3, TEX38, MTPAP, MTCH2, PPP6R2, SUZ12, NEB, TOR2A, PRPF38B, QRICH2, ATP11A, FGF20, AXDND1, MTCL1, KLF1, ECI1, CSGALNACT2, SNRNP200, LPCAT2,
FER, TFDP2, LAMP1, BLZF1, SYPL1, WDPCP, LARGE2, CDK17, ATP1B3, IL16, ALDH7A1, ARFIP1, SLC1A6, ALS2, CRB2, SERF2, ADGB, ZFP36, ZNF106, FSHR, SELENOP, TOR3A, PTGDR2, TMEM94, MAP3K4,
FOSL1, CYTH3, GREM1, F11, SH2D1B, PCP2, ID2, NCR1, GATA6, OSM, ST8SIA1, BRMS1, KIF13A, C12orf56, C1orf146, CETN2, CYTH2, UPK2, LAPTM4A, CNPY1, QRSL1, ABLIM1, ST13, TINAG, ODAD1,
WFDC2, PGCKA1, PHC2, PPTC7, WDR73, DNALI1, SDCBP, CCR2, RNF19B, LRFN4, BPIFB2, PCOLCE2, KLF6, ZSCAN29, GDF10, FOXP4, TBC1D5, CKB, CCDC157, TPH1, COX4I2, SHC4, ZBTB7B, ITGB5, SELENOS,
BCAR1, SNX17, PPT2, PLCL1, SUCLG1, RPRD1B, TTC9C, DIDO1, MLLT1, GOLIM4, AQP11, TRIOBP, C9orf78, CALHM2, VLDLR, PAK4, SDAD1, KIF4A, BLM, MPEG1, BCKDHB, GNG13, NUDT12, DRC1, C8orf82,
RELN, SLC5A6, TBC1D25, ZNF707, COPG1, TGFBR2, MTUS1, SALL3, KIFC3, PLXNB2, RPS6KA1, CDC42EP4, ANKRD34B, F2RL3, PDP2, LTBR, SSC4D, NAAA, DRAP1, TRPM3, DIPK2A, OR1Q1, EPCIP, PPFIA1, DYNLT3,
DIPK1B, DENND6A, SGMS1, ANGPT4, SAT2, UBN2, CFAP44, CARD6, CHN2, GAPT, AIG1, TEX261, TLN1, PDE5A, TTC23L, TC2N, PROK2, DAO, C1QBP, NODAL, KRT76, FANCD2OS, BICDL1, LAMTOR3, TRIM47,
CDH22, MRPS15, PCGF3, SLC7A10, PCDHGC3, TFIP11, GRSF1, TBKBP1, DVL3, INTU, BPHL, IZUMO1, STAP2, PTCHD4, CASQ2, GANC, TATDN3, CHID1, KATNB1, MOXD1, PACSIN2, MYO10, COG6, CNPPD1, ODF2,
YBX3, IBTK, INTS4, SPDL1, ANXA5, GTF2E1, SMC1A, PVALB, KCNT1, CALML4, ETV1, COX4I1, CYREN, ECM1, ZNF445, WWC1, OR4K1, PSIP1, STARD5, ACYP2, NIPA2, FADS2, ST3GAL2, PRKDC, AK9,
APOO, H4C16, C11orf97, CDC42BPB, FAM91A1, LCORL, ATP1A2, LARP4, PDPN, ATXN7L2, NEUROD1, DNM3, GATA4, MPC2, SLAIN2, SNRK, C10orf71, ZNF175, VSIG8, BATF, HDHD3, PLEKHH1, FNBP1, SPAG6, PMM2,
DLST, MYCBP, PELP1, SMIM14, NANOS3, ITGB4, NINJ1, DYTN, TRIM72, SLIT2, STK17B, KRT6B, ZCWPW2, UBE2D2, CRIP3, PFKFB3, GFOD1, LLGL1, AK7, PHF2, MMP24, HYLS1, NKIRAS2, LMTK3, TYMP,
TCN2, GJB1, RNF19A, PEX13, ZHX2, CACTIN, ZNF518B, ELOVL5, NRG3, ARL6IP6, URB2, PGC, DNAL4, DNAH7, SNTB1, AQP1, KCNK7, SPTB, JUP, RAB33B, TFCP2L1, IGDCC4, LRRC69, CHERP, JHY,
HIGD2A, RBM27, ZUP1, CD79A, TRIM10, CYB5R2, MAPKAPK3, LRAT, STX18, ALPL, CFAP100, AMBRA1, ANKRD65, MARCHF11, C14orf119, PCDHB1, PCGF2, TAMM41, ALG10, SLC41A3, PIK3CB, UBXN10, HOXC5, CIAPIN1, GTF3C6,
BOLA1, CEP295NL, SYNE1, PARP4, ERICH6, GM2A, PDHA1, TMEM253, CHD7, NTN4, ESRRB, ACTRT2, TNFSF14, HTR2B, KCNN4, TMEM207, FMO5, SH3BGRL, YBX2, CAPN15, ZNF687, CBY2, GRIN2C, FAM111A, TRAF2,
MYBPC1, HIPK2, EVI5, ZIC1, BBS5, DISP1, ATP7B, ZNF775, FBXO33, C1orf50, CFAP263, TMEM89, CCDC63, PAIP1, XKR6, TRIM8, KIF22, TLR5, FLT3LG, PYROXD2, AOPEP, SMCO2, SCAPER, KCNA7, AGR3,
AIFM3, ABCG1, PID1, CDHR5, IKBKG, P3H2, HDAC10, TMEM98, KMT5A, IFNLR1, VAMP8, GID8, KCNC1, IRS2, RPN2, TOP2B, NT5C1A, YTHDF3, KAT6A, ACOT2, B4GALNT3, TIMP4, CCDC43, FBXL13, WIZ,
R3HCC1L, MUL1, TH, COL4A5, VPS35L, PWWP2A, MTHFD1, MGP, NFE2L3, IL11RA, PRSS42P, CFAP70, FAM162B, PADI4, LRRC43, TMEM216, TMBIM1, PSD2, RAB11B, ZNF800, ANXA6, FAM151B, TRIM7, TTC1, CARD9,
MXD3, PLEKHM2, CYSRT1, KHNYN, PORCN

Low expression (540):
DHCR7 GRPR NOL3 ASXL3 POU2F2 DTYMK SENP3 LRIT2 KCNB1 CCDC59 HOXB4 BPIFB3 RPS19 FHIT KIAA1328 FERMT1 VSIR GLOD4 NUDT16 PCDHA4 PQBP1 MUC15 APOA5 SENP7 RAB9A
OR8H1 PNOC PPP2CA MTERF4 FRAT1 LRRC25 RBM19 DOK3 HABP2 METAP2 GABRA4 PACS1 RALBP1 GTF3C5 DUSP26 CARD11 ARFIP2 FHL5 CCN3 GPR17 CASP4 KCNH5 ATP1B4 ARHGAP4 TP53RK
ACO1 HTR1A SAP18 APPBP2 ZNF334 BNC1 UTP15 LANCL2 FAM241B FLI1 S100A10 STK32C IL18BP ZMYND15 KLHL10 DPF1 TMEM175 LOC102723545 COX15 ADD1 S100G HACD2 TSPYL1 CD163 GABBR2
AGER ARHGAP19 PLA2G15 ANKRD13C GNG2 NUP58 DDX39B KLK9 RNPC3 CYP1A1 B4GALT3 RASGRP2 AIMP2 CRNKL1 PRPF38A TFPT CDH8 TMEM9B NPY1R KLHL5 PHF23 PLK4 POLR2C CHMP1A LSM6
DNASE1L3 SNX11 ACOT12 CD300LB RORB METTL8 SERPINA12 NHERF4 RPUSD1 PARVG SLC13A5 PCDHA9 NATD1 SLC8A1 GABRB3 FGD2 SMPD3 IL34 RHBDD2 RP9 ANKS4B SKA2 FBXL6 AP1S1 GDPGP1
TMCC3 BCL11B LINGO1 FGR PUS10 DNTTIP1 MKLN1 ULK3 PLSCR1 EPM2AIP1 PRKAR2B BNIP2 TRA2B SLX9 SSH3 LYPD1 VASH1 PPP1R3F AHSG CSMD1 ARF3 CZIB DGKK UNC45A SLC68A1
ARPP21 ZNF43 RPS27L SHISA9 ATG4A ZC3H14 ZMAT5 CWC25 CERCAM MYCL SMC5 ABHD12B TMEM9 SGIP1 CDH23 ADGRL3 TMEM248 PPEF2 PCDHA11 PEX12 RPL5 G3BP2 CD38 DPY30 C1orf35
PFDN2 SFXN1 CST5 HSD3B7 SLTM P2RY12 ASIC3 GPANK1 PCDHA10 FNBP4 ENTPD1 MATCAP2 USP13 ASIC4 CWC15 BDNF NME3 CNOT10 FUCA2 DKK2 SART1 SYT17 CRTAC1 C18ORF21 LGALS12
YJU2 ATP11B RARS2 NUP88 BMP4 STC1 YY1 NECAB1 ZNF524 GABRB1 ADAM29 TOMM6 ZFP64 RIMBP2 BAMBI PIK3R5 CYB561D1 TWF2 PTGER2 RCC1 COL22A1 SH3GL3 CHRNB2 PCGF6 KAT2A
CAMK1D SFSWAP BRMS1L BCL7C YIPF4 CELSR3 CBLC XPO1 ATP12A SLCO2B1 HS6ST3 POLQ ZFYVE1 ELP2 LLGL2 L3MBTL3 RSPH4A BNIP3 ITPA IL27RA VMA22 MPO VPS16 CD3E PSMA8
MYBPH AK2 VTI1B GBA2 ARHGAP27 ESYT2 ERP29 RXFP3 AURKA FEM1A IL22RA1 PER2 TNFRSF19 USP11 RBL1 ECT2 RGS18 USP37 SLC15A2 MAP2K1 ARF6 DIABLO KCNT2 IL33R CNTNAP2
HBS1L PNMT FIGLA CA3 SERPINA1 XKR4 FBXO10 CSNK2A1 LMO1 KMT5C PAH PPP1R35 DCAF17 PAK3 TIPIN ACOT8 RIPOR3 NABP2 OMA1 PCDHA12 ARHGEF16 GRIN2B LRTM1 LITAF MGAT1
SMG5 SMTN RBM18 TRPC6 ITGA11 NCALD CUL2 TM7SF3 LMBR1 GRIP2 UHRF1 TOMM70 GBP7 KDM8 MXD4 GALNT18 DCXR CUTC TAF9 SCN3B N4BP2L1 LOXL2 ABHD17C GRHL1 MARCHF6
AIPL1 MRNIP BTC SUGP2 LIME1 UCMA LINS1 LCMT1 RIPPLY3 KRAS CELF3 PSMB5 EIF4EBP2 PPM1M CSTF3 EPCAM MBD3L1 CHRNA2 SMURF1 CCNA2 LRRIQ4 HSD17B13 PTPN5 LRATD1 HAO2
NOP56 SSTR1 IRGC PROC FOXA1 PCDHA3 KCTD4 SP4 GPS2 AADAT LRR1 MCM7 RNF144B PEX5 APBB3 CCDC28A NECTIN3 FBP2 ACVR1B TERF1 ARHGDIA VPS37C ARX STRA8 SMU1
THBD DCAF7 NOP16 ARSI SNX2 RPAP2 WDR4 SPDEF NLRC4 MZT2A RER1 TGFBRAP1 NUCB2 SETD1A USP21 KLK12 CDO1 STMN1 HMGB4 NAB1 GABRA5 AP5M1 PLD4 KCTD10 GPR85
CCL28 TSPAN13 FBXO45 TRPC4 FIS1 FMO1 PSMB8 UBE2H BARD1 DCTN6 EID2B C1D SNRPD2 PDE1A ILKAP FAM163B GAL3ST1 ALDH18A1 SEC63 ANAPC4 ADAMTS19 MYADM LRWD1 GPN2 GDF5
TUBG2 ZFP42 OPRD1 VPS26A SQOR DENND1A WDR91 TMEM131L PLEC MYOCD MID1IP1 CIB2 TMC1 LRFN3 LBX1 SDK2 MBL2 TSPAN10 SERPINA10 RXRG KCNJ2 EIPR1 RAB17 ERH VSNL1
YPEL3 LRFN5 IER3IP1 ZDHHC4 RFX7 LMBRD1 PTGER4 CCDC77 GNGT2 TANC2 HARS2 XRCC4 MAT1A RNPEPL1 LRRC42 POLR2K FKBP6 FCER2 RBMX2 CRYL1 POMK NKAPD1 AKIRIN1 HNMT EGFL6
POPDC1 CPT1C FABP5 KCNA5 TRIM21 PIERCE2 THRA DDX42 IKZF1 IFIT1B F2RL2 AP3D1 PDLIM7 SMC4 MARVELD2 NCSTN HGFAC COL5A2 ASCL2 GRP PRDM9 DHRS11 TUB TGFB1I1 MISP
PTH2R HMBS MYO1G PRSS50 SUMO3 GAB3 ZNF593 HTR2A OGFOD1 NECAB2 SART3 SPATA2L ELL HSPB7 CMTR1 NELFE CHST1 PXK MND1 PFKL SERGEF OR13A1 CYRIA RCAN1 AHRR
CRX BLCAP TRIB3 GDF15 RPL11 HACE1 SCOC CAV3 ZNF250 GPR21 CDC14B CRYBB1 AQP8 SMPD4 ZNF639
